Organism: Homo sapiens
Source: Harmonizome dataset SynGO Synaptic Gene Annotations
Set type: biological term
Association: gene-biological terms associations from curated gene annotations
Measurement: association by literature curation

Genes (25):
- ELAVL2 (ELAV like RNA binding protein 2)
- CHD4 (chromodomain helicase DNA binding protein 4)
- NRG2 (neuregulin 2)
- RAP2A (RAP2A, member of RAS oncogene family)
- PODXL (podocalyxin like)
- L1CAM (L1 cell adhesion molecule)
- EXOC7 (exocyst complex component 7)
- SRGAP2B (SLIT-ROBO Rho GTPase activating protein 2B)
- NTN1 (netrin 1)
- SRGAP2C (SLIT-ROBO Rho GTPase activating protein 2C)
- CRTAC1 (cartilage acidic protein 1)
- NLGN4X (neuroligin 4 X-linked)
- SRPX2 (sushi repeat containing protein X-linked 2)
- VLDLR (very low density lipoprotein receptor)
- SRGAP3 (SLIT-ROBO Rho GTPase activating protein 3)
- SDC2 (syndecan 2)
- PPFIBP2 (PPFIB scaffold protein 2)
- SEMA4D (semaphorin 4D)
- LRRTM4 (leucine rich repeat transmembrane neuronal 4)
- CTNNB1 (catenin beta 1)
- ICAM5 (intercellular adhesion molecule 5)
- RTN4R (reticulon 4 receptor)
- EPHB2 (EPH receptor B2)
- OGT (O-linked N-acetylglucosamine (GlcNAc) transferase)
- SRCIN1 (SRC kinase signaling inhibitor 1)

Set: regulation of synapse assembly
Any process that modulates the frequency, rate or extent of synapse assembly, the aggregation, arrangement and bonding together of a set of components to form a synapse. (Gene Ontology, GO_0051963)
